Organism: Homo sapiens
Source: Harmonizome dataset GeneRIF Biological Term Annotations
Set type: biological term
Association: gene-biological term associations from literature-supported statements describing functions of genes
Measurement: association by literature curation

Genes (94):
AGO2, AKAP3, BIRC5, BMP2, BNIP3, BPI, BRAF, CABYR, CAMP, CCN3, CCN5, CD14, CD274, CD34, CD44, CDK4, CDKN2A, CDKN2B, COL1A1, COL3A1, CX3CL1, CXCL12, CXCR4, CXCR6, DDX5,
DDX54, DROSHA, DSG1, DSG2, DSG3, EED, EGFR, ERBB2, ESR2, EZH2, F11R, F2R, FGF2, FOXM1, GAP43, GLI1, HPSE, HSF1, IDH1, IDH2, IFNB1, IGF1R, KIT, KPNB1, KRAS,
KRT14, KRT16, KRT71, KRT73, KRT74, KRT75, L1CAM, MAP2K1, MAP2K2, MIR204, MIR21, MIR29C, MIR30D, MME, MMP13, MUC16, NES, NF1, NF2, NFKB1, NOTCH1, NR3C1, NRAS, NRG1, PALS1,
PDGFRA, PDPN, PTEN, PTGIR, RALA, RELA, ROPN1, SERPINF1, SLC25A31, SOX10, SOX9, SUZ12, TERT, TGFB1, TNFSF10, TP53, TXNRD1, UHMK1, VEGFA

Gene set: sheath
